Gene set: hspa8
Organism: Homo sapiens
Source: Harmonizome dataset GeneRIF Biological Term Annotations
Set type: biological term
Association: gene-biological term associations from literature-supported statements describing functions of genes
Measurement: association by literature curation
heat shock 70kDa protein 8. This gene encodes a member of the heat shock protein 70 family, which contains both heat-inducible and constitutively expressed members. This protein belongs to the latter group, which are also referred to as heat-shock cognate proteins. It functions as a chaperone, and binds to nascent polypeptides to facilitate correct folding. It also functions as an ATPase in the disassembly of clathrin-coated vesicles during transport of membrane components through the cell. Alternatively spliced transcript variants encoding different isoforms have been found for this gene. [provided by RefSeq, Aug 2011] (NCBI Entrez Gene Database, 3312)

Genes (10):
TBP, AGT, GPX1, HSPA1B, HIF1A, TNF, THBS2, HSPA9, HSP90AA1, HSPA8
